Organism: Homo sapiens
Source: ChEA3 tissue library, colon
Content: genes co-expressed with the factor in samples of this tissue

Co-expressed genes (300):
RP11-248C1.4 RP11-253M7.3 RP11-602M11.4 COX6B1P5 RP11-243J16.8 KRTAP2-5P MIPEPP1 CYCSP10 AC037482.2 MAGEA2B AC012314.19 RP11-692M12.5 TWNK AC087350.1 AC091180.1 HASPIN MYC UBE2FP3 SUPT4H1P1 TMEM201 RP11-627K11.3 PHF5A SRSF2 CTA-276O3.4 RP13-672B3.5
DPRXP1 PKMP3 TPRKBP2 RP3-522J7.5 FBXO5 BP-2171C21.5 RRS1 RP13-638C3.6 TRIB1 ABHD17AP3 PDP1 RP11-475I24.7 RP11-214K3.5 AC018867.1 SAPCD2P3 SNRPFP4 ZNF142 RP11-667M19.4 TSSK5P RNF225 NPW ALYREF ATP6V0E1P1 TBCAP3 MAGEA2
BYSL NIFKP9 RP11-1H8.1 TYW2 KTI12 GTF3C4 RP11-691F15.1 RP11-479I16.2 SCGB3A2 RP11-365D23.2 LRRC14 RP11-224O19.4 RP13-26D14.2 PHF5AP1 GEMIN4 RP11-753G20.2 CTC-571O20.1 NME1-NME2 OVOL3 CDT1 RPS20P31 NOL6 PNPLA5 FOXD1 ZIC5
EIF4EBP1P1 AC067940.1 CTU2 KIF18B KRTAP2-4 RP11-5P18.1 NDUFB1P1 MYEOV ZNF324 RP11-1H8.4 AKR7A2P1 RP4-756H11.4 RAC3 YRDC RP1-134O19.3 RHOQP1 KRTAP2-3 EIF1AD TCEA1P4 EIF5AP3 RP11-110I1.5 TICRR TSPAN5 DUTP2 SNRPCP19
RP11-397G5.2 KLHL17 TERT H2AX MAGEB17 HPS6 RP11-416A17.1 PABIR2 PROSER2 RP11-87N3.6 KCNT1 CST6 AL355480.3 RP11-231P20.5 DRD4 RP11-384L8.2 METRN ELFN2 RP11-60E8.4 LRIT3 RP5-884C9.3 PRPS1P2 CTXN1 FAM24A NR2F2
FBXW4P1 GPAT2 HSP90AB1 WNT16 CH17-38B12.4 FOSL1 DDX47 MED26 OVGP1 RP11-235E17.5 RP11-345I18.1 MED28P1 TRIM28 TRHR RP11-631M21.7 IRS1 DDN NUP188 ZNF281 ZNHIT2 YDJC RP11-95I19.1 RP4-713B5.2 RRP9 GAPDHS
BRPF1 DNAAF5 WEE1 UQCC4 PDF LTB4R2 SLC35F3 ZNF8-ERVK3-1 MCM5 RP11-216L13.21 MYBBP1A TCF3P1 RPL23AP92 ADNP2 RECQL4 PPRC1 ZNF668 RP11-536L3.4 RPUSD2 CILP2 LAPTM4B HBE1 NTSR1 ZBTB6 GRWD1
SRP68P3 LRRK1 DDX28 RBM14 GCN1 MTND5P15 CHD5 AMIGO3 MSTO2P AF224669.3 NOM1 GJB3 HNRNPA0 RP11-397P13.7 NDUFA3P1 ZNF579 IRF2BP1 DNAJC19P6 DPH2 MCTS2 CFAP73 KRTAP4-7 SLC25A1P1 MKI67 YOD1
HS6ST2 FJX1 MAGEA3 PGP GRPEL1 UNC13A SMG8 ZIC2 EID2 CTC-224D3.1 AC083822.2 ADO RP11-700F16.2 ZNF646 PUF60 RP13-1056D16.2 STMN3 PMAIP1 HNRNPA3P9 MTHFD1L DUSP5 UTP3 CTD-2083E4.5 ABHD16B PES1
GTPBP3 PCNX3 GPS1 LMNB2 SRRM5 ZBTB21 UBE2S RP11-144H23.2 U2AF2 NKRF SERTAD2 POLR3G RP11-90P5.1 MKRN3 COX4I1P2 PHLDA1 M1AP AKAP12 ATAD3B MRPS6P4 PRMT5 SIX4 NOC2L NUP93 ARTN
RP3-468K18.6 GCSH SAMD11P1 RP11-927P21.7 E2F3 ONECUT3 SLC27A6 DHFRP1 CRKL MAGEB2 RP11-460I13.6 RP5-1087E8.2 DUS3L NXT1 FASN NAF1 DNAAF3 INPP5E HNRNPL GABRD CTD-2521M24.13 AMOTL2 PYCR1 MARS2 CCT6A2P
RP11-252A24.8 USPL1 PFAS SF3B3 KPNA2 PUSL1 RP3-425C14.6 RP11-927P21.12 AC002400.1 QSOX2 MTND3P4 EBAG9P1 FEN1 PPP2R2C ZNF574 GCC1 EMC1 RP5-1136G2.1 FOXD4L6 WDR4 RP11-831F12.3 CTD-2010I16.1 URB2 BOP1 SACK1H

Transcription factor: BARHL1 (BarH like homeobox 1)
